syndromic microphthalmia 1
Caenorhabditis elegans, Alliance of Genome Resources disease annotations

A syndromic microphthalmia characterized by unilateral or bilateral microphthalmia or anophthalmia and defects in the skeletal and genitourinary system that has material basis in mutation in the NAA10 gene on chromosome Xq28.

Identifier: DOID:0111799
Synonyms: ANOP1; anophthalmia - microphthalmia; Lenz dysmorphogenic syndrome; Lenz dysplasia; Lenz microphthalmia; Lenz microphthalmia syndrome
Parent terms: is a syndromic microphthalmia; is a Anophthalmia; is a X-Linked Intellectual Developmental Disorders
Evidence codes: IEA electronic annotation

Associated genes (1):
- daf-31 (N-alpha-acetyltransferase daf-31): implicated via orthology, IEA based on NAA10 (Hsa)
